Organism: Homo sapiens
Source: Harmonizome dataset NURSA Protein-Protein Interactions
Set type: interacting protein
Association: protein-protein associations by co-occurrence of proteins in complexes recovered using IP-MS
Measurement: protein complex by immuno-precipitation followed by mass spectrometry

Genes (8):
DPYSL3, UBQLN4, PRPF40A, CASP7, SCN2A, KCTD20, CRMP1, BTBD10

Gene set: DPYSL2
dihydropyrimidinase-like 2. This gene encodes a member of the collapsin response mediator protein family. Collapsin response mediator proteins form homo- and hetero-tetramers and facilitate neuron guidance, growth and polarity. The encoded protein promotes microtubule assembly and is required for Sema3A-mediated growth cone collapse, and also plays a role in synaptic signaling through interactions with calcium channels. This gene has been implicated in multiple neurological disorders, and hyperphosphorylation of the encoded protein may play a key role in the development of Alzheimer's disease. Alternatively spliced transcript variants encoding multiple isoforms have been observed for this gene. [provided by RefSeq, Sep 2011] (NCBI Entrez Gene Database, 1808)
Link: http://www.ncbi.nlm.nih.gov/gene/1808
